Experiment (factor, cell type, genome): CTCF H54 HG19
Species: Homo sapiens
Database: ChEA3, ENCODE ChIP-seq library
Content: genes bound by the factor in one ENCODE ChIP-seq experiment

Putative targets (1815):
GYS1, GAPVD1, AZI2, ST6GALNAC5, TMCO1, NSMCE4A, IKZF3, PIR, F2R, LOH12CR2, SDC1, TSC22D3, PCDH15, DOP1A, USP38, TPD52L1, ABCA17P, THAP8, WFDC10A, JADE1, ETS2, METTL2A, POMT2, WDR33, EML5,
RAB1A, SUSD4, RRS1, DYNC1I1, ZNHIT1, MIR1281, VPS4A, NIPSNAP2, MATK, UQCRH, VPS37A, ZNF337, DPP9, RPL36, ZNF638, ACOT13, ESM1, EMID1, FCHO2, GMPS, PIGH, COIL, ROMO1, RBBP6, HYCC2,
SNAR-F, SNHG7, EDN1, TADA2B, GTPBP10, AXIN1, ZSCAN23, SYN1, RAB11A, SLC25A4, RHOT1, GGT7, TBC1D20, LRRTM3, C1QL4, KIAA1191, ZNF554, TTC33, ADD2, CCDC77, ANKRD45, CEP135, MRPL12, SNHG11, PCDHGA2,
PPIF, SPINK13, BATF2, IKBIP, MOXD1, PCDHA13, SYNGR1, SMPD2, CUL5, SEC14L1, PSMB4, KRT20, BPGM, POLR3B, CREM, CUL4A, GRK4, TMT1B, PIGC, MUS81, GRAMD1C, DENND5A, IRAK1, TRAPPC5, SPATA2L,
MIR4642, GATAD1, TMEM35B, SRGAP1, NBN, ZNF772, SNRPD1, SPG11, POLM, DGKD, RAB12, NCKIPSD, ABR, MRPL55, CAV1, MIR152, PCDHB13, TEX261, CEBPA, VSTM4, RSPO2, HINT1, NDUFA7, CAMK4, ZBED11,
HMGN4, ECI1, CELF1, LAMTOR5, AP4E1, ALKBH2, PLEKHA8P1, PDSS2, GPSM2, MND1, ZMYM3, IFFO1, TNNT3, PRDX5, GUK1, PPP1R3A, ZNF282, HSDL1, SLC16A9, METTL2B, PCDHGB7, MTMR6, KIF5A, METAP1, IMPDH2,
FBXL5, SARAF, OTUD3, RPLP0, ODAD1, ZBTB45, ZNF256, SGPL1, MYL12B, SERTAD2, CILK1, VPS36, DMAC2, CNPY2, PPA2, GORASP2, SH3GLB1, ABCC10, MIR449C, BECN1, HTR7, CLDN6, FBXO48, RPP14, SYT7,
USP42, SIRT4, MAP4K2, CDCA8, COL21A1, TMEM106C, TIMCC, PCDHGC3, TUBE1, TDRKH, PSMD6, PDCL3, ARL4A, IRAK2, ZNF268, TSPAN6, YKT6, OR2L13, AFF1, KRT10, SGTA, FAM225A, BIRC2, SNX14, DDOST,
CES3, DNAH11, PCNX1, CARM1, EFHD1, MAGEB2, NF2, SNHG20, DUSP11, DGAT1, MINDY3, AGO1, ESYT2, JADE3, MRPL39, GJC3, SPECC1, MAP3K1, NADK2, SNX7, AGAP2-AS1, ANK3, ATN1, TADA1, EXOSC1,
MORF4L2, TNFRSF11A, PPARG, LRRC59, CISD3, HNRNPK, TLR6, CREB3, SUMF2, RPRM, SLC9A5, TLL2, FRMPD1, SCO2, ATAD1, KAT5, TMEM116, BCAS4, BCRP2, SLC25A44, CD80, HEMK2, PDRG1, GALNT16, NOL11,
OCIAD2, RANBP9, COG2, PAK1, DRC2, PLK2, ZBTB39, RHOT2, CMPK1, ACTA2, FLNB, RNF144A, PDCD11, PUS7L, TOR2A, FGFBP2, DAB1, SNX19, UTP25, MAT1A, CAMK2D, TRA2B, NAA20, MIPEP, PMS2P2,
SCRN2, H3C2, NECAP2, COQ2, KDELR1, IFT38, IL1RAP, FAM199X, PLPP6, ACO1, CGRRF1, TPTE2P1, DYNLT5, RSBN1L, DEF8, SDHAP2, GRPR, LMBRD1, MTDH, GPAM, MIS18BP1, ADCYAP1R1, CAD, ANKRD63, CDS2,
RWDD4, KDM5A, SNAR-G2, KIFC3, ZNF398, ULK3, SEMA6A, EEA1, PCCB, CT62, RHOJ, TTC5, F5, ZDHHC5, ZDHHC1, DTWD2, AFTPH, CRYBB2P1, KIZ, AGAP2, ASAP3, SLC30A5, SOX13, ARPP19, LAMA2,
RIMS1, FASN, SPRYD7, NPR1, INO80D, ARHGDIA, LINC02389, DPYSL3, C5AR1, MAPK14, RNF152, TTLL4, COMMD8, FLNA, KRTCAP2, ANP32B, ZNF814, MICAL1, RIF1, DDX6, KIF27, OXR1, ADGRG6, GPBP1, PPP1CB,
NDUFAB1, APOL1, CHD1L, SLC26A6, UBXN4, MRPL53, PCDHGA11, FNTB, MIR1322, HADHB, EP300, RPL38, NMU, LRRC15, IL18, SECISBP2L, PARM1, FXR1, TLE3, CDH2, MAP2, HPD, MAP4K5, HS1BP3, ZDHHC6,
SPATA20, MRPS2, SAAL1, PDLIM3, CT45A1, SRSF4, LMBR1L, NHLRC1, CATSPERD, RNLS, NFKBIA, MAP3K15, BTBD18, DESI2, GPKOW, TMEM44, RND3, SPOCK1, ZNF649, BOLL, NR4A3, TMEM51, SBDS, IGF1, LRRC71,
GRIK4, ADAM22, ZDHHC18, CREG2, PCDHGA12, KCTD18, FBXO6, SNAR-B1, ALDH7A1, ECHDC2, RNF123, SOCS4, NFS1, PEG10, APOL4, SULF2, MRPL23, CRACR2A, SEPTIN2, PIAS2, MDP1, PPP3CC, TOMM6, SREK1IP1, VIRMA,
POLR2D, FAM133B, SPR, UBL7, SLC5A5, NOL7, ZNF326, AHI1-DT, ZEB2, TMC7, AOX1, MIR22, ZNF425, CDC42SE1, ITGA6, FRY, SLC39A1, FOXN2, MBTPS2, HOMER1, ULK2, SETDB1, PKNOX2, CCDC144NL, MPPED2,
PRSS38, VPS8, SEC31A, SF3A3, PRR23B, DHRS13, RAB18, ABCA3, MSL1, TMEM167B, YTHDF2, ZNF593, RWDD3, MED4, TRIM3, EPHX4, VPS25, TMOD4, SORL1, MIR2277, BNIP1, UNC13B, KIF18B, CETN4P, RPL23AP82,
LRRC36, RPL5, ZNF180, HPS3, CSNK1G2, SLC16A1, EP400, PKN3, JAK2, CAPN1, KCTD19, MIR3124, MEST, ATP11C, SH3BGRL3, KLHL27, ODAD3, RAPH1, INTS9, SMG7, ISOC1, AAAS, ADSS2, ERI1, FAM131C,
PCDHB7, PRKCQ, ABCB7, MARS1, QDPR, BORCS5, STX16-NPEPL1, PTK2, HEBP2, SYPL1, PIK3IP1, SSNA1, SNRPF, TDRD12, SLC19A2, ARAP2, INKA2, NPPC, CTPS1, CBLN2, CCDC13, CDH11, PFDN4, ATP6V1G2, CCZ1,
ANTXR1, FADS1, ARSG, ZNF114, FXR2, RAB3IP, HM13, SLIT3, NSL1, SPINK2, TMEM205, OSBPL6, PIGF, GSTP1, P4HA1, SLC25A36, SNRNP40, CASTOR3P, CLOCK, INPP5F, ANO3, NDST2, TOM1, B4GALNT1, SMTNL2,
TTYH2, TTC13, CYRIB, NUDT4, EEF1A2, RPL24, PRKAR2B, HOOK2, ZC3H12D, ZNF548, FBXL7, HSBP1L1, ALDH6A1, TOX4, ANO6, TSLIG3C, IL6ST, MYH7B, TNR, HAUS7, ARF4, DBNDD1, CUX1, GLIS3, POFUT1,
EXOSC6, POLR2J4, PRPF40B, MIR138-1, ELMOD1, KCNF1, PRSS30P, PRCP, KCNH1, COX15, OR51E2, PHAX, GREB1L, GPR156, MNAT1, IFI35, ALG5, PARP1, WDFY3-AS2, TPPP3, DPP8, PDGFRL, TTPAL, SCN2A, PCDHA12,
STX6, SPOCD1, SLC25A15, RSPH1, SLC31A2, CCDC83, IFI27L2, USPL1, STOML1, DNM1, SYNE2, MREG, RNF224, CADM1, IL12A, GBA1, BLM, FAM66B, FANCA, SRXN1, RUBCN, CASK, TMEM150C, NCOA5, EIF1B,
SLC25A38, PDLIM1, MOB1B, TMC4, TUFM, GAA, LRRTM4, ATP6V1D, DRAM1, ADAMTSL5, PRTFDC1, MARCHF5, RPS20, DET1, CPEB3, LINC00466, HSD3B7, LCN10, TOMM20L, MELTF, DNMT3A, IRAG1-AS1, MRPL17, NSA2, N4BP2,
FAM171A2, MB, ANKRD44, KIFAP3, NOXA1, MAPK8IP3, NAPB, PRDM4, ARCN1, YLPM1, NDC1, CENPV, NEMF, ZC3H10, KCTD17, BRIX1, HCG11, RGPD5, SPSB4, ZNF589, MAGEB6, SMYD3, ARL2, OSBPL3, TAF1B,
RBM17, ANKS6, UACA, COX8C, TSPAN16, ASB8, WRNIP1, RGS9, WIF1, GEMIN4, IL17D, SMCP, TEN1, KCNT1, ADPRS, SGCZ, PSMC3IP, GNAS, CPNE3, YTHDC2, KITLG, SNAR-C3, SPOCK3, POLDIP3, SLC14A2,
SPRYD4, CDADC1, TIPRL, RNF39, CLDN1, BOLA3, PRKCG, DPH7, SNAR-B2, RAB21, LINC00254, TRIM52, VPS13A, ITPRID2, FBLN1, NKAP, MRGPRF, CREB3L4, API5, ZNF621, CDC25B, NLRX1, SRGAP3, SAE1, SYTL2,
CFAP58, GOSR1, MIF4GD, OSGEPL1, NABP2, PMPCB, CATSPERG, APBA3, TOM1L1, SYS1, PLEKHJ1, POLR3E, EPN2, CACNG7, AQP3, GDF15, PTPRE, NANP, PHC3, XKR5, SAMD11, EIF2B4, WNT9B, STX16, NUDT4B,
FMNL2, ZNF670-ZNF695, FUCA1, RPL36A, B4GALT6, PPP1R21, STEAP1B, PRKAG1, ZNF212, GPRC5A, COQ10B, ATP1B3, SCO1, KCNJ11, GUSBP4, ALG10, CIB2, DNLZ, KIAA1328, RPL11, MAT2B, TRAF6, TBX21, LATS2, SRP9,
SNORD111B, ANKRD6, OVCA2, SLC38A4, RARS1, TMEM131L, SSBP1, FBXO43, SYT14, PRICKLE2, SPECC1L, ROR1, SRSF9, NUDT17, SYN3, TMEM242, GTF2IP1, AFMID, MOB3B, RSPH3, TPM1, NUS1, ANKRD20A11P, NPY1R, LAMC3,
RBM45, GDPD1, TOMM22, BOLA3-DT, RGS20, PSMA1, DIRC3, NCOA3, SCAMP1, GTF2H2C_2, PALM3, EDAR, MTMR9, KAT6B, NCOR1, EIF2D, CGB2, WWC3, LENG1, ZFP36L1, UBR2, GLTP, PRSS35, TICAM2, DEFB1,
SLC25A5-AS1, PHKG1, TLCD1, HADHA, CDK20, TIMM8B, GLB1L3, ANKFY1, PTPRK, UNC5B, RGPD6, MIR4785, VPS37D, MTG1, CATSPER4, ABCA15P, GOT2, FAM124A, DYNC2H1, NSUN5P1, MN1, GNPDA2, RERG, COL6A2, MMP10,
KCNJ6, NIP7, ESR1, MRPS33, HDDC3, KIF20B, WDR7, PXYLP1, PRPF18, GPR37L1, MDM2, PCP4, MARCHF7, FBXO42, S100A1, MTRNR2L8, SEMA3G, CCDC149, PMS2P5, ENOX1, BLOC1S5, H4C4, EID2, PCDHA2, APBB1,
ZNF670, CPSF1, SETD1A, LPGAT1, SLC35B2, XRN2, PYROXD1, PKN2, ATP6V0E2, COL6A4P1, TEN1-CDK3, TIGD4, MRPL38, ARF6, CCN1, RPGR, CLEC18B, HMSD, ASF1A, DAPK3, LAMB2, R3HCC1, TM7SF3, RAB11FIP2, BEND3,
NMT2, RNF220, SOCS2, NOL9, TRPC4AP, FAM53B, FAM162A, RNF216P1, CDK17, ANKRD46, YDJC, GDE1, TRAPPC11, SLC60A2, RUFY2, ANXA7, C1S, DOC2GP, VPS13D, CASP2, STAG1, HSD17B6, EEF2K, NAT10, TAF1C,
GPRIN1, NSG2, PPP6C, CASP3, MRPL34, TAB1, ZFAND6, RGPD8, RGS7BP, RTN1, UBE3D, LYPD6, SVIL, REEP5, MORN4, RNF141, CLU, UBE2L6, SEMA3C, ERCC5, PPP1R14A, ARMC5, GLIPR1L2, DSTYK, BARX2,
CCBE1, DTD1, GPATCH2, MAP3K20, TTC7B, MTCH2, ALG13, KBTBD2, OMA1, ANKRD52, SGCE, EXT2, NID1, MYO1D, ASNSD1, GGNBP1, HBQ1, TEX22, PRTG, FIBP, ZNF767P, MAPT, CLGN, GHITM, TNFRSF10A,
DAGLA, ZSCAN12, TMEM272, CSPP1, EXD1, FHIP2A, HEXIM2, CNNM3, ZBBX, BAMBI, PLPPR4, PODNL1, EHD1, RNF2, SLC36A1, IRAK4, SLC48A1, SNORD1C, PCDHB8, HOTAIRM1, TNFRSF19, RETREG2, STRBP, RELT, MICU3,
SERTAD4, LSM11, GTF2IRD2B, OGFRL1, KIF21A, PPP1R9A, CYB561D1, RMI1, LRRC20, FBXW5, WDHD1, DEF6, SOAT1, CEP120, PRRC2C, PDE4A, ZCCHC4, NDUFB7, THOC2, SNORA52, PIP5K1C, RNF217-AS1, CT45A5, HMGN3, MIR197,
BAK1, PPP2CB, N4BP2L2, PGAP3, FYN, TBC1D9B, DYNLL1, HDAC2, FAM66E, PDE3B, SNX17, CNIH1, SIDT1, DDX20, FRMD5, PIGO, TRIM37, ECD, STAG2, NRTN, NDUFB3, LMTK2, NKRF, KCNC1, ITGA1,
OPA1, MIR3939, RCC2, SH3GL1, RBM19, SLC61A1, DENND4B, PRAME, ERMN, SSRP1, AP4B1, PIN1, OXTR, MYO18A, GRK2, PCDHB2, RGMB, MIR155HG, PRKCH, RPL39L, FAM66C, MCIDAS, EIF3G, ATP10D, SFI1,
SCARNA2, MIR100HG, ADAM17, SLC44A3, PDS5B, NDUFV1, MIR4521, RFESD, DDX47, CLTB, MIR3196, HIC1, FAM50B, FBXO4, NDST3, WT1-AS, ESD, ANKRD2, EPDR1, CASP10, FANCI, ARV1, NEFL, DUSP18, EIF3C,
SCAP, ZNF821, GEM, BLTP3A, ZFAND4, SNORA17A, RSAD1, HIF1AN, KAT2B, KLHDC9, PRR23C, CGB1, CELF5, CREB1, FSD1L, POM121, RINT1, TRIM14, GK5, ZC3H13, CHN1, AARS2, NKIRAS1, TAFA2, RTN4,
POU5F2, TPGS2, CREBBP, NDUFB10, TUBBP5, RRP1, GALNT12, CPE, CPNE4, FAM43A, HEATR5A, USP25, ZNF280C, CHSY3, MIR520C, GUCY1B1, TMEM179B, TBX1, ZRANB2, NBL1, PCNA, SPAST, TAMM41, EXOSC3, NEDD4,
ATE1, HS3ST1, PRKCA, LINC00482, BOD1L1, VTI1A, TCN1, POLR2H, POLR2C, ATG16L1, MTFMT, GALNT4, ARIH2, IPO9, MCFD2, RAD51D, NOC3L, AIRE, PCDHB5, RABGGTA, ABCE1, ACTL8, GAB1, SEC62, MZT2B,
EIF5B, RP9P, HINT3, SCG2, SNAI3-AS1, KCTD12, CNTN5, MEAF6, SNAR-G1, SLC37A2, CTNNA2, NUP43, MIEN1, EDEM2, MKNK2, RUSC2, PCDHA4, PTGS2, PXDC1, ITGA10, DECR1, NFKBIL1, UBFD1, LIN7B, ZBTB33,
STARD10, PSD3, KDM1A, FAM8A1, AMFR, RAB24, SPRY4, MCM3AP-AS1, UBA6-DT, ZNF354B, MPZL2, ZCCHC9, IER2, GSTA4, IRF9, TLR10, MED12L, MIR718, SLC27A2, RWDD1, RPL26L1, ZNHIT6, STX8, EHD2, LXN,
RNF138P1, CHMP6, SPP1, C1QBP, GTF2H2C, RMDN1, CBS, ZNF346, SH3RF1, GPCPD1, NSUN6, PTPRM, PCDHB10, EXOG, ZC3H7B, TSFM, SEMA3A, PELI1, ANXA2P2, CDC37L1, ATL3, NDUFB11, RPL10A, TNFRSF21, NOMO3,
COG8, SMARCD1, DEFB123, MARCHF1, NSUN5P2, RSL24D1, BACE1, IARS1, ABHD8, YARS2, ANKIB1, PCID2, DHX34, PRELID1, SLC16A14, SH3PXD2A, DNMT3B, WDR41, B4GALT3, NAE1, NEK5, MMAA, ZNF266, STXBP3, AHI1,
SNX18, FAM171B, ATP6V0D1, DENND6B, OCRL, GLRB, IBA57, SEMA3E, TMCO6, C2CD3, ANKRD18DP, EI24, ACAT1, TPH2, EXTL3, DNAJC11, PARP3, RNF216, CHST13, MTHFD1L, MIMS1, ZNF746, ENOSF1, CCDC144BP, SH3KBP1,
METTL5, UQCRC1, ATAD2B, SV2B, RADIL, NBPF10, BCAR3, PCGF5, KRI1, CYP4V2, NEURL3, TLCD5, DUSP12, MALL, CD8A, CRBN, BDH2, SCAF11, COMTD1, PLXNB3, STK32A, POLR2J, EEF1AKMT2, SLC25A22, ERP29,
STEAP2, SIRT1, EXD3, TNS3, WIPF2, GSTZ1, ALX4, ZNF783, TMX4, DGCR6, RSF1, CLUHP3, SLC5A10, MICALL1, OS9, CERCAM, PCDHAC1, SOCS5, ZNF221, EHD3, PLPP3, NCKAP1, XTBD1, CCND1, KY,
ACCS, UTP23, AANAT, NCOA4, ALOXE3, GTPBP4, PRR16, TRIP4, HSPA4L, ADCK5, PNRC1, SLITRK1, CHD9, CEP104, SRSF10, KLHDC2, ZNF219, NTS, HTR1E, ZNF691, TCTN3, HGF, GTF2H2B, ZSCAN25, NBEA,
TSC2, FAM161B, RASGEF1C, MELTF-AS1, PRSS50, WRAP73, DOCK6, DDX18, TMED8, ALKBH5, FAM149B1, TCHP, TM2D3, GFM1, SLC35B4, STYK1, LANCL1, DHRS7, U2AF1, LRRC8C, POU2F1, ABCD2, EML1, MARCHF8, BDP1,
RALGAPA1, ENDOG, CALCRL, NCBP2, EIF4E2, LINC00526, BRD7, CEP57L1, FAM3C, SLC37A4, ZNF785, BAX, CDC73, CALB2, RFXAP, AGFG1, RPS3A, RPL36A-HNRNPH2, GNB1L, IQGAP2, TMED3, RAD1, LUC7L2, REPS1, TNS1,
PPIP5K1, RBPJ, MZT2A, TIAM1, ZNF594, IPO7, MEGF10, HECTD2, INPP4A, UBE2O, MAPK1IP1L, PCGEM1, GTSE1, TAF12, IGBP1, SLC29A3, PRDX4, NDUFAF4, GIMAP2, MS4A15, AQR, RPS17, KLF4, CLUL1, PCM1,
DFFB, SCN3A, AP2A2, FLOT2, MOB3A, TMEM184A, NOP10, EPRS1, BCL2L1, DNAJB9, SCNN1G, ELMO1, RAPGEF3, SLC19A1, ZNF607, CT45A6, RPS28, ACBD6, BTC, IL6R, CD274, DTWD1, APP, ELOVL7, XYLB,
TMEM18, HACL2, CCDC88A, FAM66D, ZNF211, CCNT1, KRIT1, AADAT, TMX1, DCTN1, NMUR1, CNOT7, SGK1, NGFR, ATP5ME, MAST1, TRAF4, FRA10AC1, RAI14, ACKR3, FAF2, NR2C1, BANK1, ARSA, CAB39,
ERLIN2, SRSF3, CAB39L, CCDC142, NOB1, PAIP2, GPR176, ZNF582, DPY19L1, FLT3LG, ARG2, RPS15, SCAF8, MYOF, RNF146, PRPF6, VGLL2, CSK, RNMT, ITGB3, PANK2, MFAP3L, COBLL1, SLC38A11, FAM66A,
ADNP, TK1, SPEF2, LIN7C, EIF1B-AS1, BIRC3, KDM3B, PBLD, NAAA, ARB2A, POLR2J3, MLLT11, POLR2J2, RBM47, CPNE2, TMBIM1, DAB2, MIR1260B, LIX1, ARPC3, NDST4, SLC25A48, YME1L1, NOM1, RPP40,
ZNF365, PDS5A, RAB6A, TTYH1, TALDO1, MIR1915, LINC00473, RPL22L1, TGFBI, WDR70, SLC25A51, CAPZA2, HACL1, RHOC, FOXA3, HOMER3, DCLRE1B, SNX10, TRAM1, LPAR1, CCDC7, DHFR, FGD6, FA2H, TIPARP-AS1,
IFT46, PTPN13, CAMLG, ALDH5A1, PIPOX, NLE1, ANTKMT, C2CD4A, NFU1, CRLF3, KIF26B, PDGFD, DIP2B, MIR330, REXO2, ZNF234, RPIA, SNAI1, EOMES, CMTR2, CEBPB, STAM2, ATXN7L1, ARSK, SILC1,
SNAR-H, NCEH1, USP15, THAP2, TRMT2A, GATA6, FLRT3, RPS4X, TOMM7, LMO1, MBD2, DRC1, POLR1F, CSTF3, AKAP1, GPRC5B, TATDN3, SYNRG, FRMD4B, ZNF765, CHAC2, KIF15, TBC1D19, GTF2IRD2, USP4,
MYSM1, ADORA2B, PAH, UNC5C, DDX46, PTP4A2, SLC39A14, KIF9-AS1, PABPC4, FRG1BP, ZNF674, EID2B, C1RL, CCDC66, TUBB2A, ANAPC2, PCSK5, SMARCC2, MYCBP, ABLIM3, GGACT, GALT, IZUMO4, ITPK1, ARL2-SNX15,
NR1D2, LINC00240, TP53I11, TYSND1, TPST1, ZNRF2, ZNF354A, NAA80, MIR592, PPP1R3D, AQP11, ERMP1, PAK6, PINK1, ZNF786, FAM201A, GCHFR, ZXDB, CASP7, ABHD1, BNIP3L, COQ10A, SCARA5, CDC42BPG, ECE2,
IFRD2, ZNF611, CCL23, INPP5E, MIR663A, RCAN2, ST8SIA6, PARL, FAN1, MFGE8, PRDM1, SNX13, UBE2Z, HLCS, B3GALNT1, SYCE3, ZNF585A, MT1DP, FAM225B, HIBCH, RIGI, FITM2, CHEK2, LRWD1, PPM1F,
FRMD6-AS1, EGR4, UBR7, LRRC8C-DT, GYG1, EARS2, SOS1, CSDE1, SVIP, SWAP70, APOBEC3C, CLEC18C, JMY, MIR323B, FRG1, PXK, TMEM219, RNF7, HAUS6, ZFC3H1, RNF150, NDUFA6, CCDC6, SELL, COMMD2,
MRM1, MRPL58, CABP1, ABCD4, SLTM, EIF4EBP3, ABHD10, FOXO1, LRRC4C, ZNF197, MAN1A1, HNRNPUL1, QRFP, USP2, GPR160, ZNF555, CTR9, NIPBL, STEAP1, CALHM5, ALKBH4, RBM10, PIGL, CBR4, ADAP1,
MESTIT1, PKIG, ARHGAP22, KCTD6, HSPH1, SRRM3, THOC5, RAB14, PTPRU, KHK, LRIF1, RASGRP1, FTSJ3, CCDC59, KIFBP, TMEM65, DHRS4L1, WSCD2, ROR2, JMJD1C, CRTC3, UBXN2B, CCZ1B, FBXO34, ITM2C,
P4HTM, DGAT2, GAMT, ARL8B, PLOD3, UBAC1, OSBPL7, TRIM59, PPM1K, OTUD4, MECR, PCDHA6, B3GALT4, SUGT1P3, NTHL1, BLOC1S5-TXNDC5, ADGRG3, B3GLCT, TWSG1, TMEM145, TRPC7, MINDY2, GFM2, GUSBP1, MICAL3,
ROM1, INTS1, ERO1B, ZC3H7A, CHGB, KLHL3, ZNF341, RBM48, INSYN2B, SLC25A37, PDZD9, ALCAM, N4BP1, STIP1, RUFY4
